transitional cell carcinoma cell line
Homo sapiens, Harmonizome dataset TISSUES Text-mining Tissue Protein Expression Evidence Scores

Set type: tissue
Association: protein-tissue associations from automated text-mining of biomedical literature
Measurement: association by text-mining

Genes (226):
UPK2, TP53, ART1, CDH1, UPK1B, EGFR, C1QTNF6, LUC7L3, BIRC5, UPK3B, NF2, IFNA6, ELAVL3, HGS, MYEOV, FNBP1, POU6F1, PODN, PRAMEF12, CASP3, MUC7, UPK3A, CDKN1A, STAM, UPK1A,
TNFSF10, HEPACAM, XIAP, LOX, CRBN, IFNB1, CCNB1, SKP2, TIPARP, ODF1, RASSF1, HBEGF, EREG, STAT3, HIPK2, RPE, CCL22, HSP90AA1, POU3F3, MCRIP2, SERPINB2, NRG2, F7, MTOR, FGFR3,
ROCK1P1, PLEKHB1, TYMP, AKT1, CDK2, MIR10A, TACC3, MAP2K3, HPGD, TNFRSF10B, FGFR1, TRIP10, HMBS, SH3GL2, SAA4, FAXDC2, PPARG, ROCK1, KCNK10, HRAS, IFNA2, TPX2, CDH2, KRT7, ESR1,
CNOT1, ERV3-1, CTSB, MYCN, MET, SRSF1, MMP2, PPM1D, PPARD, UNC5B, IDO1, ANXA5, POU3F2, CDK1, S100A11, BAX, NBPF8, DHCR24, NR2C2, FASLG, TSPO, PODXL, OR2AG1, EPAS1, ESR2,
PRSS8, CPM, IL6, HIF1A, APAF1, IFNA1, TNFRSF10A, TNF, MSN, ENTPD5, PTPRN2, AREG, ARHGAP35, PLG, GPI, RB1, HAT1, COX5A, DAG1, NR1I2, CCND1, F3, PTPN13, DUSP1, IL1B,
MT3, ZYX, TRPV2, AMFR, ALDH1A2, FGA, DKK3, CASP10, EIF4EBP1, PRIMA1, LPO, REST, ERBB4, KRT13, AQP7, TFPI, DACH1, BTG2, CYBB, NUMA1, B4GALT5, RFXANK, BCL2, AKT3, CFLAR,
PTGER4, DAPK1, KRT18, EFNA1, ICAM1, CXCL8, THBS1, FOXO3, EPHA2, ID1, IL21, HMGB1, FGF9, CLEC3A, LTA, IL1A, MMP9, CLEC2B, CLEC10A, FLT4, XRCC6, LALBA, RPS6KB1, EDNRB, SIRT1,
PRKDC, NCOR1, C4A, SOCS3, CXCL10, HAS2, HAS1, DNTT, PDPN, IGHV3-30, VEGFC, KCNK9, NQO1, PPP1R12A, SERPINC1, POR, EDNRA, CASP9, TNFRSF1A, GSR, CAT, MMP1, FGFR2, SOD2, F2,
PROS1, TFRC, AR, CD40LG, IL4, EDN1, FGF1, TYR, PLA2G6, MRE11, PLAU, CKB, FLT1, WEE1, RNASEL, SPINK1, DNM2, MPZ, KRT8, RARB, FOXA1, SRC, SIRT2, CD68, FOXP3,
HDAC4
